ARID5B
Homo sapiens, Harmonizome dataset Pathway Commons Protein-Protein Interactions

AT rich interactive domain 5B (MRF1-like). This gene encodes a member of the AT-rich interaction domain (ARID) family of DNA binding proteins. The encoded protein forms a histone H3K9Me2 demethylase complex with PHD finger protein 2 and regulates the transcription of target genes involved in adipogenesis and liver development. This gene also plays a role in cell growth and differentiation of B-lymphocyte progenitors, and single nucleotide polymorphisms in this gene are associated with acute lymphoblastic leukemia. Alternatively spliced transcript variants encoding multiple isoforms have been observed for this gene. [provided by RefSeq, Sep 2011] (NCBI Entrez Gene Database, 84159)

Link: http://www.ncbi.nlm.nih.gov/gene/84159
Set type: interacting protein
Association: protein-protein associations from low-throughput or high-throughput protein-protein interaction data
Measurement: association by data aggregation

Genes (439):
ABCA1, ABCA9, ABCB1, ABRA, ACACA, ACACB, ACADM, ACTC1, ACTL6A, ADAMTS20, ADARB2, ADH5, ADNP, AGK, AGPAT1, AHNAK, AHNAK2, AIFM2, AJAP1, ALDH18A1, ALPK3, ALPP, ANLN, AP4B1, APPL1,
ARFGAP1, ARG1, ARID4A, ARID4B, ATM, ATP5F1C, ATP5PO, ATP6V1D, BAHCC1, BBX, BCKDK, BCL11A, BCL11B, BEND3, BICRA, BPTF, BRD10, BRMS1, BRMS1L, BRWD1, BUB1, C4A, CACNA1G, CALCOCO2, CALD1,
CAND1, CAVIN3, CBFB, CCM2L, CDC26, CDC42EP1, CDK2AP1, CDK5RAP2, CDV3, CDYL, CENPV, CEP170, CEP55, CFAP91, CFL1, CHAF1B, CHD2, CHD3, CHD4, CHD8, CKAP4, CLEC11A, CLSTN1, CNOT11, CNOT4,
CNTN5, CPSF2, CROCC, CSF1, CSMD2, CSNK2A1, CSNK2B, CTBP1, CTR9, CYBA, CYP2U1, DACT1, DDX24, DDX47, DDX51, DENND3, DENND6B, DHX30, DHX58, DIP2B, DIRAS2, DNAH8, DNAJA1, DNAJB12, DNTTIP1,
DPM1, DUSP15, DYNC1LI1, DYNLRB1, EHHADH, EHMT2, ELAVL1, ELFN1, EMSY, EP400, EPC1, ERBIN, ERP44, ESD, ETV3, ETV6, EXOSC1, FAF2, FAM117B, FAM120C, FANCM, FASTKD1, FERMT3, FLNA, FN1,
FOSL2, FOXC2, FRMD6, FRMPD4, FZD10, FZR1, GABRR1, GATAD1, GATAD2A, GATAD2B, GEMIN5, GFPT1, GPR158, GSE1, GSK3B, GTF3C4, H1-1, H2AC4, H2AZ1, H2BC14, H2BC21, H3-3A, H3C15, H3C2, HADHB,
HCFC2, HDAC1, HDAC2, HDIP1, HIRA, HK1, HMG20A, HMG20B, HNRNPC, HOXA10, HOXB5, HSD17B4, HSPB1, IDH2, IGF2BP2, IKZF1, IKZF2, IL16, IL1B, IMMT, ING1, ING2, INO80B, INSM1, IPO5,
ISG15, ITGAL, JUN, KALRN, KANK2, KARS1, KCNG3, KDM1A, KDM5A, KIAA0319, KIF12, KIF20B, KLF10, KMT2A, KPNA1, KPNA3, KPNA4, KPNA6, LBX2, LCN12, LGALS1, LGALS7B, LIMS1, LOX, LRP1B,
LUZP1, MAGEB10, MAGI1, MAP1A, MAP3K1, MAP3K5, MAP3K7, MAP7D1, MAST4, MATN4, MAX, MBD2, MBD3, MCF2L2, MCM4, MCTP2, MED12L, MFHAS1, MIB1, MIDEAS, MIER1, MIER2, MIER3, MRGBP, MRPL14,
MRTFA, MTA1, MTA2, MTA3, MTRF1, MUC3A, MUC5AC, MYC, MYO18A, MYO1D, NAIP, NARS1, NAV3, NCOR1, NCOR2, NFIL3, NOMO2, NPC1L1, NPR1, NPTX2, NRDC, NUP98, OBSCN, OGT, OPHN1,
OTUD4, PADI2, PALD1, PARP12, PCBP2, PDHA2, PDLIM4, PDS5B, PFDN2, PFDN5, PFDN6, PGD, PHF12, PHF20, PHF21A, PHF6, PITX2, PKM, PLA2G4A, PLEKHH1, PLOD2, PML, POLG, POLR3A, POP4,
PPA2, PPIP5K2, PPP1R10, PPP2R3B, PREX2, PRG4, PRKAR1B, PRR11, PRRC2A, PSMA3, PSMC1, PSMD2, PTBP1, PWWP2A, QPCTL, RAB11FIP5, RAD50, RAG1, RALGAPA1, RANGAP1, RB1, RBAK, RBBP4, RBBP7, RBFA,
RBFOX2, RBM10, RBM39, RCOR1, RCOR2, RCOR3, RERE, RFX7, RIMS2, RPL26L1, RPP30, RPRD2, RPS16, RPS2, RPS21, RPS27L, RREB1, RRM1, RRP1B, RSBN1, RUNX1, RUNX2, SACS, SAMD9L, SAP130,
SAP30, SAP30L, SART1, SBNO2, SDF4, SDHA, SEC11C, SERPINH1, SETX, SGO2, SH3RF1, SHANK2, SHE, SIN3A, SIN3B, SINHCAF, SIPA1L3, SLC25A10, SMARCA5, SMC6, SMTN, SMYD4, SNRNP70, SNRPD2, SNRPF,
SNX19, SOX2, SPATA31H1, SPTBN1, SQOR, SRRM2, ST6GALNAC6, STOM, SUCLG1, SUCLG2, SUDS3, SUMO1, SUMO2, SYNE1, TAF2, TBL1XR1, TBL2, TDG, TENM2, TEX2, TMEM131L, TMPRSS11A, TNFRSF18, TNPO1, TNR,
TNRC18, TNS2, TPH1, TPP1, TRABD2A, TRAK1, TRAP1, TRERF1, TRMT61A, TRPM1, TRRAP, TUBA4A, TUBB3, TUBB6, TUFM, TXN, TXNDC5, UBA1, UBA52, UBC, UBTF, UQCRFS1, USP10, USP36, USP48,
VBP1, WDFY3, WDR33, WDR5, WIPF1, XKRX, XYLT1, YAF2, ZBTB18, ZBTB2, ZBTB40, ZC3H18, ZC3H7B, ZFHX3, ZMYM2, ZMYM3, ZMYND11, ZMYND8, ZNF106, ZNF174, ZNF217, ZNF317, ZNF354B, ZNF362, ZNF462,
ZNF512B, ZNF516, ZNF521, ZNF541, ZNF586, ZNF592, ZNF609, ZNF687, ZNF703, ZNF740, ZNF768, ZNF827, ZSCAN12, ZZEF1
